Organism: Homo sapiens
Source: Harmonizome dataset CCLE Cell Line Gene Mutation Profiles
Set type: cell line
Association: gene-cell line associations by mutation of gene in cell line
Measurement: gene mutation by hybrid capture sequencing

Genes (94):
- ABL1 (ABL proto-oncogene 1, non-receptor tyrosine kinase)
- ACVR2A (activin A receptor type 2A)
- ADAM17 (ADAM metallopeptidase domain 17)
- ADAM28 (ADAM metallopeptidase domain 28)
- ADARB2 (adenosine deaminase RNA specific B2 (inactive))
- ADGRG4 (adhesion G protein-coupled receptor G4)
- ALPK1 (alpha kinase 1)
- AURKC (aurora kinase C)
- BCL3 (BCL3 transcription coactivator)
- BLM (BLM RecQ like helicase)
- CACNB2 (calcium voltage-gated channel auxiliary subunit beta 2)
- CARD10 (caspase recruitment domain family member 10)
- CDK11A (cyclin dependent kinase 11A)
- CHD1 (chromodomain helicase DNA binding protein 1)
- CHD8 (chromodomain helicase DNA binding protein 8)
- CHL1 (cell adhesion molecule L1 like)
- CHRNB4 (cholinergic receptor nicotinic beta 4 subunit)
- CIITA (class II major histocompatibility complex transactivator)
- CLTCL1 (clathrin heavy chain like 1)
- CNTN5 (contactin 5)
- COQ8A (coenzyme Q8A)
- CREB3L2 (cAMP responsive element binding protein 3 like 2)
- CSF3R (colony stimulating factor 3 receptor)
- DDX10 (DEAD-box helicase 10)
- DLC1 (DLC1 Rho GTPase activating protein)
- DYRK3 (dual specificity tyrosine phosphorylation regulated kinase 3)
- EIF4E (eukaryotic translation initiation factor 4E)
- EPHA6 (EPH receptor A6)
- ERBB4 (erb-b2 receptor tyrosine kinase 4)
- ERC1 (ELKS/RAB6-interacting/CAST family member 1)
- ETV1 (ETS variant transcription factor 1)
- FGF2 (fibroblast growth factor 2)
- FGFR3 (fibroblast growth factor receptor 3)
- FGFR4 (fibroblast growth factor receptor 4)
- FLI1 (Fli-1 proto-oncogene, ETS transcription factor)
- FLT4 (fms related receptor tyrosine kinase 4)
- FN1 (fibronectin 1)
- FRK (fyn related Src family tyrosine kinase)
- GRIA3 (glutamate ionotropic receptor AMPA type subunit 3)
- GUCY2C (guanylate cyclase 2C)
- HAPLN1 (hyaluronan and proteoglycan link protein 1)
- HGF (hepatocyte growth factor)
- HNF1A (HNF1 homeobox A)
- HSP90AB1 (heat shock protein 90 alpha family class B member 1)
- HSP90B1 (heat shock protein 90 beta family member 1)
- IKBKB (inhibitor of nuclear factor kappa B kinase subunit beta)
- ILK (integrin linked kinase)
- ITPR2 (inositol 1,4,5-trisphosphate receptor type 2)
- KLK7 (kallikrein related peptidase 7)
- LIMK2 (LIM domain kinase 2)
- LRRC7 (leucine rich repeat containing 7)
- MAML3 (mastermind like transcriptional coactivator 3)
- MAP3K19 (mitogen-activated protein kinase kinase kinase 19)
- MAPKBP1 (mitogen-activated protein kinase binding protein 1)
- MCF2 (MCF.2 cell line derived transforming sequence)
- MCL1 (MCL1 apoptosis regulator, BCL2 family member)
- MLLT6 (MLLT6, PHD finger containing)
- MYC (MYC proto-oncogene, bHLH transcription factor)
- MYLK (myosin light chain kinase)
- MYO3B (myosin IIIB)
- NCAM1 (neural cell adhesion molecule 1)
- NCOA3 (nuclear receptor coactivator 3)
- NEK3 (NIMA related kinase 3)
- NFATC1 (nuclear factor of activated T cells 1)
- NFIA (nuclear factor I A)
- NLRP3 (NLR family pyrin domain containing 3)
- NPR1 (natriuretic peptide receptor 1)
- NPRL2 (NPR2 like, GATOR1 complex subunit)
- NR1H2 (nuclear receptor subfamily 1 group H member 2)
- NR1H3 (nuclear receptor subfamily 1 group H member 3)
- PAX3 (paired box 3)
- PDE4DIP (phosphodiesterase 4D interacting protein)
- PDGFRB (platelet derived growth factor receptor beta)
- PHKG1 (phosphorylase kinase catalytic subunit gamma 1)
- PIK3C2G (phosphatidylinositol-4-phosphate 3-kinase catalytic subunit type 2 gamma)
- PRKDC (protein kinase, DNA-activated, catalytic subunit)
- PSKH2 (protein serine kinase H2)
- RASA3 (RAS p21 protein activator 3)
- RASGRF1 (Ras protein specific guanine nucleotide releasing factor 1)
- RIF1 (replication timing regulatory factor 1)
- SLK (STE20 like kinase)
- STIL (STIL centriolar assembly protein)
- STK25 (serine/threonine kinase 25)
- TACC3 (transforming acidic coiled-coil containing protein 3)
- TEC (tec protein tyrosine kinase)
- TLK1 (tousled like kinase 1)
- TNRC6B (trinucleotide repeat containing adaptor 6B)
- TP53 (tumor protein p53)
- TP63 (tumor protein p63)
- TRPS1 (transcriptional repressor GATA binding 1)
- TSC1 (TSC complex subunit 1)
- TTN (titin)
- VCPIP1 (valosin containing protein interacting protein 1)
- VEGFC (vascular endothelial growth factor C)

Gene list: CA46
